Transcription factor: HOXD3 (homeobox D3)
Species: Homo sapiens
Database: ChEA3 tissue library, adipose
Content: genes co-expressed with the factor in samples of this tissue

Co-expressed genes (299):
RPL23AP32, SNX18P3, TACR2, HLA-DPB2, PRR34, ZFP41, RP11-265D19.6, RP5-1021I20.4, TSPYL6, DIS3L2, FTH1P24, AC007327.6, RPL32P34, PRR4, UHRF2P1, RP11-822E23.6, RP1-228P16.7, UBOX5, RP1-131F15.2, ADAM20, CC2D2B, SPAAR, RP3-449O17.1, AL365202.1, RPL23AP55,
RP11-309P22.1, BEAN1, HOXA6, NKAPP1, SPDYE1, RP11-241F15.10, RP11-236F9.2, IGSF5, RP11-529J17.1, FRG1HP, CPN2, HNRNPA1P62, RPSAP36, MED28P7, BX004987.1, BNIP3P25, CYP2C9, RP11-75A9.3, RRN3P3, PSMA2P1, RPSAP16, RP11-184J23.2, ADAM20P1, ANKRD20A11P, RP11-465B22.3,
ZPR1P1, ANKRD20A5P, RP11-467J12.4, AC091492.2, RP11-139K1.2, ZBTB46, RP11-177B4.1, HSPE1P13, PZP2P, NUTM2A, AC107081.1, RP11-381O7.3, PDPK2P, PKD2L2, GHRL, SULT1C5P, AC002400.1, CTD-2666L21.2, LRRC10, LRRC37B, UOX, ENPP7P8, ZNF808, JRK, PRELID2,
EEF1DP7, RP11-793H13.12, AL596220.1, TRIM17, CTB-20D2.1, RRN3P2, CEP295NL, DIP2C-AS1, RP11-345I18.4, IQCC, RP11-99A14.1, ADAM21, PSG11, AC007283.4, AC006116.20, RP1-315G1.1, CSPG4P11, PRDX2P1, SLX1A, HMGB3P14, SCN1A, RP11-167N24.3, SPDYE5, RP11-250H24.2, IFNW1,
SETP11, POLR1HASP, ANO2, RPL23AP18, RP11-317F20.2, BP-2189O9.2, PHB1P12, ADGB, ZNF564, ENO1P3, SCART1, KRT8P39, AC130709.1, ALG1L2, KIF28P, INSL6, RP11-506B6.7, CICP4, FTH1P25, MUC20, CTD-2033D24.2, CROCCP3, DET1, BMS1P2, KLF4P1,
CSPG4, DYNAP, MTND5P26, ZNF341, ZNF839, ZNF101P2, GUSBP2, THSD1, RP11-277I20.2, IFNK, RP11-239C9.1, NAV1, INSYN2A, NPM1P26, RP11-101O6.2, SLX4, CDR1, RP11-98J23.2, RHBDL2, HMBOX1, NECTIN4-AS1, RP11-1110J8.1, IGHEP2, RPL23AP34, MTND5P25,
CCDC183, RP5-1073F15.1, KCNJ13, RP11-134G8.6, ZNF19, HSD3BP4, PRB3, TEX35, RNF138P1, BNIP3P27, SMURF1, RP11-210K20.6, RP11-2A1.1, RP11-686G8.1, CSPG4P10, CPSF1P1, AGAP1, TULP4, KRT18P31, RP11-332O19.2, DUXAP9, TAS2R18P, GRTP1, RP11-572F4.1, RP11-332L8.1,
ZC3H10, SRGAP2, NOTCH2NLA, SPECC1L-ADORA2A, SFR1P1, SLC13A4, RPL36AP33, TUBGCP3, CARINH, MTND2P11, TPT1P5, AMZ1, ULK4, TIMM9P2, UPP2, HSPA8P19, ANKRD20A3P, CTB-75G16.1, MED6, RGSL1, AC104058.1, RP11-295P9.13, NUMA1, DLEU1, SUGT1,
CECR7, TAS2R12P, RPL18P10, RP3-472M2.2, RP11-574E24.3, RP11-726G1.1, TAOK1, FAM204BP, CTD-2540L5.9, CEACAMP10, RP11-471L13.3, SMIM8, CEACAMP1, PAX8, LRRC37BP1, CYP4A11, RP11-337A23.5, HSPE1P27, RP11-29H23.6, RP11-848P1.9, PARGP1, TTC36, CALCB, RP11-115P21.1, ZNF718,
PUDPP2, PAPOLB, CSMD3, CTD-2575K13.6, CTD-2554C21.2, RBM17P3, POLR2J2, RP11-123C21.1, ZNF552, USP17L4, SHISA6, SPDYE15, KRT18P57, RPS10P28, TIMM23B, RP11-23J9.7, GJA9, RPS10P18, CTD-2562G15.2, CROCCP2, IGBP1P1, PTCHD3P1, ANKRD18A, OR2A4, CELF6,
CYP46A1, COX6B1P3, CTD-2083E4.5, RBM12B, HEATR4, IGFL4, RP11-231C14.6, PABPC1P1, SERTAD4BP, RPS12P5, LRRC74BNL, KRTAP5-11, SLC71A3P, TUNAR, PPP1R26P1, ZNF611, RP11-755J8.1, RP11-511H9.3, SAR1AP3, CRAMP1, AC004824.1, AC004824.2, TEN1-CDK3, RP11-712B9.6, RP13-33H18.1,
RP11-73E6.2, ZNF701, DNM1P51, PFN1P8, RP11-834C11.7, RP11-331H13.1, AL589743.1, RP11-260N14.1, SERPINA10, RP11-119D9.4, FER1L5, RP11-206L10.8, TRIL, C20orf204, AC009120.3, NDUFB9P1, CTD-2623H2.7, GBGT1, RP11-539G18.1, SAPCD1, NBPF1, RP1-190J20.2, RP3-454G6.2, RP11-430H12.2
